# Dextrocardia

Organism: Homo sapiens
Source: Enrichr library GeDiPNet 2023
Set type: genes associated with a disease
Resource: http://gedipnet.bicnirrh.res.in/

Genes (23):
ACVR2B INPP5E RIPPLY2 CEP120 NODAL COL18A1 ZIC3 AHI1 LMNA TMEM258 LRRC56 ZMPSTE24 CFAP53 NEK1 CRELD1 UBR1 KIAA0586 TGDS MKS1 MYRF SMARCB1 PIEZO2 CEP41
